GO term: osmosensor activity
Species: Canis lupus familiaris
Database: Gene Ontology annotations
Description: Sensing extracellular osmolarity to initiate a change in cell activity, and spanning the membrane of the cell.
Identifier: GO:0005034
Parent terms: is a transmembrane signaling receptor activity; is a molecular sensor activity
Child terms with annotated genes: osmolarity-sensing monoatomic cation channel activity (2)
Aspect: molecular function
Evidence codes: IEA electronic annotation

Genes annotated directly (1):
- TRPV4 (transient receptor potential cation channel subfamily V member 4): enables, IEA

Further genes annotated to more specific terms (2):
SCN7A PKD2L1
